# establishment of protein localization to membrane

Organism: Homo sapiens
Source: miEAA, miRPathDB GO Biological process mature

microRNAs (36):
- hsa-let-7a-5p
- hsa-miR-100-5p
- hsa-miR-1180-3p
- hsa-miR-125a-5p
- hsa-miR-125b-5p
- hsa-miR-148a-3p
- hsa-miR-16-5p
- hsa-miR-186-5p
- hsa-miR-196b-5p
- hsa-miR-200a-3p
- hsa-miR-22-3p
- hsa-miR-221-3p
- hsa-miR-25-3p
- hsa-miR-26a-5p
- hsa-miR-29b-3p
- hsa-miR-30a-3p
- hsa-miR-30e-3p
- hsa-miR-31-5p
- hsa-miR-324-3p
- hsa-miR-331-3p
- hsa-miR-33b-5p
- hsa-miR-34a-5p
- hsa-miR-3678-5p
- hsa-miR-423-3p
- hsa-miR-423-5p
- hsa-miR-4464
- hsa-miR-4748
- hsa-miR-484
- hsa-miR-495-3p
- hsa-miR-615-3p
- hsa-miR-641
- hsa-miR-652-3p
- hsa-miR-744-5p
- hsa-miR-766-3p
- hsa-miR-892b
- hsa-miR-92a-3p
